nerve terminal
Drosophila melanogaster, Alliance of Genome Resources curated wild-type expression

The output region of a neuron, generally presynaptic but in insects often also locally postsynaptic. Typically containing large numbers of mitochondria in addition to presynaptic organelles.

Identifier: FBbt:00005112
Parent terms: is a cell component; part of neuron

Genes expressed here (1):
- sgg (shaggy): (third instar larval stage, immunohistochemistry) PMID:12419243
